# Urogenital Neoplasms

Organism: Rattus norvegicus
Source: Rat Genome Database disease ontology annotations
Further genes annotated only to more specific terms: 14103
Evidence codes: ISO sequence orthology

Tumors or cancer of the UROGENITAL SYSTEM in either the male or the female.

Genes annotated directly (5):
- Cdkn2a (cyclin-dependent kinase inhibitor 2A): ISO from CTD PMID:17300232
- Msh2 (mutS homolog 2): ISO PMID:16288216
- Msh6 (mutS homolog 6): ISO PMID:16288216
- Tp53 (tumor protein p53): ISO from CTD PMID:17300232
- Wnt7a (Wnt family member 7A): ISO from CTD PMID:15751030

Identifier: DOID:9007150
Synonyms: Genito urinary Cancer; Genitourinary Cancer; Genito-urinary Cancers; Genitourinary Cancers; Genito-urinary Neoplasm; Genitourinary Neoplasm
Parent terms: is a Neoplasms by Site; is a Urogenital Diseases
Child terms with annotated genes: reproductive organ benign neoplasm (44); Male Genital Neoplasms (1965); Urologic Neoplasms (8713); Female Genital Neoplasms (13314); reproductive system neoplasm (13418)
